Compound: 38194-50-2
Species: Homo sapiens
Database: DSigDB
Evidence: PubChem bioassay activity

Targets (1):
- EHMT2 (euchromatic histone lysine methyltransferase 2): Potency 50.1187 uM
